Lymph Node-macrophage
Homo sapiens, Enrichr library Tabula Sapiens

Set type: marker genes of a cell type
Resource: https://tabula-sapiens-portal.ds.czbiohub.org/

Genes (100):
TMSB4X, RPL19, S100A4, LGALS1, C1QB, ITM2B, RPS2, ANXA5, EEF1A1, RPL30, CST3, RPS24, RPS23, RPLP1, HSP90AA1, FOS, TMSB10, RPL34, RPL37, CTSZ, S100A6, CHIT1, YBX1, RPS15, B2M,
RPS18, SERF2, NPC2, LGALS3, CTSS, S100A10, SH3BGRL3, RPL8, MT-ND4, MT-CYB, TYROBP, ANXA1, LYZ, RPL28, APOE, MT2A, CTSB, SQSTM1, RPL37A, GPNMB, RPL32, MT-ND5, GRN, RPL11, HLA-A,
TPT1, RPL7A, FCER1G, MT-ATP6, CD74, RPL12, RPS28, FTL, MT-ND1, VIM, CYBA, RPS14, HSPA1A, CD163, CTSD, CSTB, JUN, ANXA2, HLA-B, RPL39, EIF1, PTMA, ACP5, ATP5F1E, RPS15A,
MT-CO1, KLF6, GPX1, FTH1, RPS27, MT-ND3, C1QA, S100A11, RPS8, SELENOP, MT-CO3, CPM, CD63, PLD3, RPS27A, RPS19, MT-ND2, RPL41, OAZ1, CTSK, MT-ND4L, RPS9, C1QC, MT-CO2, APOC1
